Influenza A virus (A/Puerto Rico/8-9NMC3/1934(H1N1)): curated Gene Ontology annotations
Source: UniProt-GOA
Evidence codes: IDA direct assay

virion assembly (biological process, GO:0019068)
- M1 (Matrix protein 1): involved in, IDA PMID:32908308
